Organism: Homo sapiens
Source: Enrichr library PheWeb 2019
Set type: genes mapped to variants associated with a trait
Resource: http://pheweb.sph.umich.edu/

Genes (35):
- ADPRHL1 (ADP-ribosylhydrolase like 1)
- AEBP2 (AE binding protein 2)
- AMBN (ameloblastin)
- BCHE (butyrylcholinesterase)
- CAMK1D (calcium/calmodulin dependent protein kinase ID)
- FADD (Fas associated via death domain)
- FAM181B (family with sequence similarity 181 member B)
- GBE1 (1,4-alpha-glucan branching enzyme 1)
- GLI3 (GLI family zinc finger 3)
- GNAQ (G protein subunit alpha q)
- HS3ST4 (heparan sulfate-glucosamine 3-sulfotransferase 4)
- IFTAP (intraflagellar transport associated protein)
- MEF2A (myocyte enhancer factor 2A)
- NPVF (neuropeptide VF precursor)
- NR5A2 (nuclear receptor subfamily 5 group A member 2)
- NUPR2 (nuclear protein 2, transcriptional regulator)
- PPFIA1 (PPFI scaffold protein A1)
- PTS (6-pyruvoyltetrahydropterin synthase)
- RBFOX1 (RNA binding fox-1 homolog 1)
- RPTOR (regulatory associated protein of MTOR complex 1)
- SEPTIN14 (septin 14)
- SGCG (sarcoglycan gamma)
- SMC2 (structural maintenance of chromosomes 2)
- SPOCK3 (SPARC (osteonectin), cwcv and kazal like domains proteoglycan 3)
- SUDS3 (SIN3A corepressor complex component SDS3)
- TBC1D14 (TBC1 domain family member 14)
- TENT5A (terminal nucleotidyltransferase 5A)
- THAP12 (THAP domain containing 12)
- TMEM50A (transmembrane protein 50A)
- TOX3 (TOX high mobility group box family member 3)
- VPS39 (VPS39 subunit of HOPS complex)
- VSIG10 (V-set and immunoglobulin domain containing 10)
- WWOX (WW domain containing oxidoreductase)
- ZNF33B (zinc finger protein 33B)
- ZNF407 (zinc finger protein 407)

Gene list: Peripheral enthesopathies and allied syndromes
